Organism: Homo sapiens
Source: ChEA3, GTEx co-expression library
Content: the 300 genes whose expression follows the factor's most closely across GTEx samples

Co-expressed genes (300):
PHC3, NIPBL, CHD9, SHPRH, DENND4C, TAF1, MYSM1, THOC2, ANKHD1, PRRC2C, INO80D, ZC3HAV1L, ZNF791, SREK1, PRP4K, BCLAF1, VPS13B, FZD6, DHX15, LRIG3, CHD6, SNTB2, PKN2, WDR11, TUSC2,
CMC2, SON, NUP160, ATXN3, SS18, BTAF1, SPICE1, FUBP1, UBE2M, SCAF8, POLR2I, ATAD2B, ANTKMT, BDP1, SCAF11, AQR, ARID1B, MRPL28, PBRM1, AFF4, CDK12, SP3, PIN1, MCM9, MED23,
GON4L, SMAD5, MIEN1, KMT2E, NAA38, TXNL4A, ATP7A, SGTA, FNBP4, METTL26, ELOB, IQGAP1, TAF2, AFF1, BIRC6, MTX3, SETD5, SYNCRIP, QSER1, ZNF207, RALGAPB, NDUFA3, CREBZF, PLA2R1, BTBD7,
BRWD3, USE1, ZNF428, BABAM1, ERI3, TTC1, NDUFB8, NDUFA2, CTDSPL2, CCAR1, XRN1, POLR2F, NONO, KMT2D, PIK3R4, WRN, C1orf122, PUM1, RIC1, EP300, PHIP, PRPF40A, MED13L, SNRNP25, FBXW8,
UBXN7, SRSF10, PTBP1, RBM25, CCM2, ZC3H11A, ANAPC11, FOXRED1, ZNF12, UBE2Q2P1, UBL5, MYOF, SIN3A, LATS1, CENPC, MON2, PDS5A, COPS9, GOLGB1, ETAA1, ARID1A, HAGH, TMA7, DCAF17, ANKRD17,
FIS1, ZFP36L2, TBCB, ELF1, SP1, PRRC1, UBAP2L, SLC38A2, TANC1, UBXN4, ZNF292, ATP10D, STAG1, PFDN6, PAWR, ZKSCAN8, TRPM7, KDM5A, TRIM33, TRIM4, SRSF11, MRPL41, EPG5, PTAR1, CDK13,
REX1BD, TNKS2, ATP5MJ, MICOS13, ZNF136, ZNF699, ITSN2, MKKS, EGFR, SPEN, SPG11, UROS, MAML2, ROGDI, CHD2, ALG10B, PPIG, XPC, CSNK1A1, YTHDC2, CCDC92, NDUFA13, MRE11, SERP2, UHRF2,
HGSNAT, ZNF808, ZCCHC17, LRBA, CDIP1, UCK1, NEMP1, GNG12, SEC24B, KMT2C, NOTCH2, OCLM, NR4A2, PPP1R3F, SETD2, PUM2, ZSCAN25, SF3B1, AEBP2, FBXL15, TMEM222, ARNT, SELENOW, CAND1, ZFC3H1,
CHD8, PPP6R3, NPAT, LAGE3, EVI5L, PHF3, IREB2, DIDO1, CPSF6, ATP6V1F, GADD45GIP1, NAB1, ITPK1, CTNND1, CREB3L2, ATRX, WDR26, CHD4, ZNF224, HSPBP1, SEC31A, SLC30A7, C19orf25, PAM16, C18orf32,
VGLL4, PIGL, LMNA, USP34, SEC14L1P1, CCDC106, PFDN2, PINK1, ZZZ3, ABHD8, SMARCAD1, WBP2, UBR5, HDDC2, DDA1, FAM91A1, MIDEAS, ATP5MK, STK32C, ADAP1, NKTR, ZMIZ1, DICER1, BAD, MPC2,
SLIRP, POLR2J, LSM4, CCDC124, ZNF354B, ADORA1, CYBRD1, PIGG, KLF8, MYPOP, RNF157, RPS19BP1, BOD1L1, BCL9L, BLOC1S1, RYK, UQCR10, ZFP36L1, ANKRA2, SMAD2, RAD50, TFPT, CNOT12, MCRIP1, TENT2,
CIAO2B, GSK3A, REST, U2SURP, QTRT2, PDCD6IP, DDX3X, SPATA2, DVL3, OSER1-DT, NT5M, UTRN, ARFGEF2, APOO, ZSCAN16-AS1, LSM14A, MON1A, RPL32P3, ZNF417, ACYP2, WASHC4, HDAC11, MAP3K1, NGRN, ZKSCAN3

Transcription factor: NFAT5 (nuclear factor of activated T cells 5)
